Organism: Arabidopsis thaliana
Source: Plant Cistrome DAP-seq (O'Malley et al. 2016)
Assay: DAP-seq on native, methylated leaf genomic DNA
Peaks: 272
Target rule: peak summit from 1,000 bp upstream to 200 bp downstream of the gene start

Genes with a peak near their start (107):
LYM2, LSF1, AT2G07687, AT5G25440, VSR5, AT4G11521, CYP78A8, AT5G24040, ATB' GAMMA, AT4G24290, AT5G39770, AT5G59990, AT4G03460, MPK2, EMB3123, AT3G04721, AT1G02360, ATMND1, NAK, AT1G10180, AT5G44920, AT4G00005, EXO70C2, AT2G03821, AT2G16530,
AT1G17640, AT5G67411, AT3G01513, LHT7, XTH5, ATSAC1B, MMD1, AT1G77290, AT5G44090, AT1G51805, AT1G19380, 2A6, AT1G59570, AT5G01670, AT5G06125, AT5G55600, AT5G25450, AT5G55610, AT5G63168, AT5G48605, AT2G01010, AT5G36925, emb2746, ERF9, ACLA-1,
PPI2, AT3G57700, AT2G40113, AT2G34930, AT2G39980, Cand6, AGP11, CYP76C7, FRS4, GSA1, LYK5, AT2G40020, ELF5A-3, NTMC2T4, ABCB17, FDM1, CYCB2;4, AGP6, AT5G18210, AT2G25185, AT1G51860, AT1G09410, PR4, AHP5, CERK1,
AT5G13880, AT1G23510, FRU, MVD1, AT5G01350, AT1G51790, AUG1, AT2G36440, AT2G01023, AT4G20100, PUB12, TT2, UPS1, AT1G19240, FAS1, AT5G38270, CARA, LOL2, MSRB2, AT1G76070, AT5G67410, ALG10, AT1G65486, AT1G51370, AT2G08986,
AT2G40010, AT1G76780, DABB1, NIP3;1, AT1G54355, AT5G17720, AT1G59910

Regulon: WRKY31 binding targets
Family: WRKY
Product: WRKY DNA-binding protein 31
GEO sample: GSM1925710
